# SJ000040549

Organism: Homo sapiens
Source: DGIdb

Targets (4):
- EHMT2 (euchromatic histone lysine methyltransferase 2): DTC
- APOBEC3A (apolipoprotein B mRNA editing enzyme catalytic subunit 3A): DTC
- APOBEC3G (apolipoprotein B mRNA editing enzyme catalytic subunit 3G): DTC
- SLC5A7 (solute carrier family 5 member 7): DTC
